# regulation of protein modification process

Organism: Macaca mulatta
Source: Gene Ontology annotations
Aspect: biological process
Evidence codes: IEA electronic annotation

Any process that modulates the frequency, rate or extent of the covalent alteration of one or more amino acid residues within a protein.

Genes annotated directly (1):
- SQSTM1 (sequestosome 1): involved in, IEA

Further genes annotated to more specific terms (163):
A0A1D5R4G6, ADGRB1, ADIPOQ, AIDA, AKT1, AMER1, ANGPT1, ARNT, AXIN1, B7, BAG2, BAG5, BCCIP, BCL10, BEX4, BIRC2, BIRC3, BIRC7, CAMLG, CAPN3, CDK1, CDK5RAP3, CEP63, CEP78, CITED1,
COMMD1, CRTAP, CRY1, CTNNB1, CUL3, DCUN1D1, DCUN1D2, DCUN1D3, DCUN1D5, DDX3X, DERL1, DIP2A, DNAJA1, DNAJB2, EGFR, EGR1, EPAS1, ERF, ERRFI1, FANCI, FANCM, FBXO33, FBXO4, FBXW7, FLCN,
FOXF2, FRY, FSCB, GABARAP, GAS6, GNL3, GNL3L, GPER1, GPS2, GSK3A, GSK3B, GTPBP4, HDAC3, HIF1A, HMGA2, HSP90AA1, HSP90AB1, HSPA5, HSPBP1, HUWE1, IL15, INAVA, ISG15, ITCH, IVNS1ABP,
KCTD10, KLHL40, LAPTM5, LEP, LOC720054, LRRK2, MAPK9, MARCHF7, MINAR1, MTA1, MTBP, MUL1, MYCBP2, N4BP1, NDFIP1, NDFIP2, NOD2, NOP53, NXN, OGT, OTUD4, P3H1, PARK7, PAXIP1, PHF23,
PIAS1, PIAS4, PINK1, PLAA, PPIA, PRICKLE1, PRKCE, PRKCG, PRKN, PRMT3, PSMD10, PTPN22, RBX1, RELA, RIPK2, RPS3, RWDD3, SAE1, SENP2, SH3RF2, SIRT7, SOX7, SPHK1, SPOPL, SPRTN,
SPRY2, SPSB4, STK33, STK4, SVBP, TAF1, TANK, TBC1D7, TCF25, TGFBR1, THY1, TLCD4, TNFAIP3, TNIP1, TPPP, TRIB3, TRIM21, TRIM44, TSPO, TSPYL5, TTC36, U2AF2, UBA2, UBB, UBE2D1,
UBE2N, UBE2V2, UBE3A, UBQLN1, UBXN1, UFL1, USP4, VCP, VPS28, WFS1, WNK1, XIAP, ZC3H12A

Identifier: GO:0031399
Parent terms: is a regulation of protein metabolic process
Regulates: regulates protein modification process
Child terms with annotated genes: regulation of protein phosphorylation (14); negative regulation of protein modification process (67); positive regulation of protein modification process (88); regulation of protein deacetylation (3); regulation of post-translational protein modification (147); regulation of protein acetylation (1)
